BAY-091
Homo sapiens, Probes & Drugs

Targets (20):
- CYP2C8 (cytochrome P450 family 2 subfamily C member 8): biochemical pActivity 5.51
- CYP2C9 (cytochrome P450 family 2 subfamily C member 9): biochemical pActivity 4.8
- GABRA1 (gamma-aminobutyric acid type A receptor subunit alpha1): biochemical pActivity 5.17
- GABRA2 (gamma-aminobutyric acid type A receptor subunit alpha2): biochemical pActivity 5.17
- GABRA3 (gamma-aminobutyric acid type A receptor subunit alpha3): biochemical pActivity 5.17
- GABRA4 (gamma-aminobutyric acid type A receptor subunit alpha4): biochemical pActivity 5.17
- GABRA5 (gamma-aminobutyric acid type A receptor subunit alpha5): biochemical pActivity 5.17
- GABRA6 (gamma-aminobutyric acid type A receptor subunit alpha6): biochemical pActivity 5.17
- GABRB1 (gamma-aminobutyric acid type A receptor subunit beta1): biochemical pActivity 5.17
- GABRB2 (gamma-aminobutyric acid type A receptor subunit beta2): biochemical pActivity 5.17
- GABRB3 (gamma-aminobutyric acid type A receptor subunit beta3): biochemical pActivity 5.17
- GABRD (gamma-aminobutyric acid type A receptor subunit delta): biochemical pActivity 5.17
- GABRE (gamma-aminobutyric acid type A receptor subunit epsilon): biochemical pActivity 5.17
- GABRG1 (gamma-aminobutyric acid type A receptor subunit gamma1): biochemical pActivity 5.17
- GABRG2 (gamma-aminobutyric acid type A receptor subunit gamma2): biochemical pActivity 5.17
- GABRG3 (gamma-aminobutyric acid type A receptor subunit gamma3): biochemical pActivity 5.17
- GABRP (gamma-aminobutyric acid type A receptor subunit pi): biochemical pActivity 5.17
- GABRQ (gamma-aminobutyric acid type A receptor subunit theta): biochemical pActivity 5.17
- HTR2B (5-hydroxytryptamine receptor 2B): biochemical pActivity 5.82
- PIP4K2A (phosphatidylinositol-5-phosphate 4-kinase type 2 alpha): inhibitor; biochemical pActivity 8.89; cellular pActivity 7.8
